Organism: Homo sapiens
Source: Harmonizome dataset Pathway Commons Protein-Protein Interactions
Set type: interacting protein
Association: protein-protein associations from low-throughput or high-throughput protein-protein interaction data
Measurement: association by data aggregation

Genes (4):
ARAF RAF1 TERF1 TERF2IP

Set: NUDT14
nudix (nucleoside diphosphate linked moiety X)-type motif 14. UDP-glucose (UDPG) acts as the sugar donor in numerous glycosylation reactions, including those involved in the production of glycogen. NUDT14 is a UDPG pyrophosphatase (EC 3.6.1.45) that hydrolyzes UDPG to produce glucose 1-phosphate and UMP (Yagi et al., 2003 [PubMed 12429023]).[supplied by OMIM, Mar 2008] (NCBI Entrez Gene Database, 256281)
Link: http://www.ncbi.nlm.nih.gov/gene/256281
